microRNA set: GO0001756 somitogenesis
Species: Rattus norvegicus
Database: miEAA, miRWalk GO mature

microRNAs (12):
rno-miR-192-5p, rno-miR-200a-3p, rno-miR-200b-3p, rno-miR-200c-3p, rno-miR-215, rno-miR-23b-3p, rno-miR-30a-5p, rno-miR-30b-5p, rno-miR-30c-5p, rno-miR-30d-5p, rno-miR-30e-5p, rno-miR-429
